BIOCARTA_DNAFRAGMENT_PATHWAY
Rattus norvegicus, MSigDB C2, Enrichment Map gene sets

Note: members projected from human orthologs

Genes (7):
Top2a Casp7 Dffb Endog Hmgb2 Dffa Casp3
